WAY-301207
Homo sapiens, Probes & Drugs

Targets (7):
- RORC (RAR related orphan receptor C): biochemical pActivity 4.62
- CAWG_05553: cellular pActivity 5.0
- GAA (alpha glucosidase): biochemical pActivity 4.35
- POLB (DNA polymerase beta): biochemical pActivity 4.05
- KDM4E (lysine demethylase 4E): biochemical pActivity 4.6
- KMT2A (lysine methyltransferase 2A): biochemical pActivity 5.2
- MAPT (microtubule associated protein tau): biochemical pActivity 4.9
